# CDK8 (cyclin dependent kinase 8)

Organism: Homo sapiens
Source: KEA3, ARCHS4.coexp library
Content: genes co-expressed with the kinase across public RNA-seq samples

Co-expressed genes (300):
ABCC12, ABCD1P5, ACACA, AHI1, AIDA, AKAP1, ANKRD31, ANKS1B, APPL1, ARHGAP11A, ASCC3, ASNS, ATL2, ATP11C, ATP5MC1P7, ATP7B, ATR, BLM, BTRC, BUB1, BUB1B, BYSL, CAMSAP1, CAND1, CANX,
CAPRIN1, CARM1, CASK, CBX1, CBX3, CBX3P9, CCDC6, CCNA2, CCNG1, CCT4, CCT5, CCT8, CDC25A, CDC37L1, CDCP2, CEACAMP10, CEP120, CHD4, CHTOP, CKAP5, CLTC, CNOT1, CNRIP1, CSE1L, CSNK2A1,
CTAGE7P, CUL3, CYP4F33P, DDX42, DEK, DEPDC1, DHX15, DICER1, DIRC3, DLAT, DLGAP5, DOP1A, DPH6, DPY19L1, ECT2, EEF1A1, EIF2A, EIF4B, EIF4G2, EPRS1, ESRRAP2, FAM120A, FAM199X, FAM20B, FAXC,
FCSK, FNBP1L, FOCAD, FUBP1, FXR1, FXYD7, G3BP2, GABPA, GABRB3, GALNT1, GALNT17, GAPDHP32, GARS1, GDI2, GLRA3, GLS, GPATCH2L, GPRASP1, GRAMD4P8, GSK3B, GTF2A1, GTF3C4, HDAC2, HMMR, HNRNPA1,
HNRNPA3, HNRNPAB, HNRNPDL, HNRNPU, HSF2, HSPA8, HSPA9, HSPD1, INCENP, IPO5, IPO7, IPO8, ITSN2, JPT2, KANSL1, KCNH5, KCNT2, KDM1A, KDM5B, KDM6A, KIAA1143, KIF11, KLHL8, KPNB1, LARP1,
LMNB1, LRCH2, LRPPRC, LRSAM1, LZIC, MAD2L1, MAP4K3, MAPK6, MAPK8, MCM6, MED21, MEX3B, MFF, MIB1, MORF4L1, MRPL3, MSH2, MTFR1, MTND1P36, MTND5P8, MYCLP1, NALCN, NAP1L1, NCAPG, NCAPG2,
NCAPH, NCKAP1, NDC1, NECAB3, NEIL3, NELL2, NLK, NOLC1, NOP58, NPM1, NRAS, NRN1, NSD2, NUDT21, NUP153, NUP205, NUP58, OBI1, ODC1, OLA1, OR4S2, OR8X1P, PABPC1, PAICS, PALB2,
PANK3, PCMTD2, PDS5A, PFN3, PGAM5, PHF3, PHF6, PHIP, PIK3C2A, PLEKHA8, PMS2, PNMA8A, PODXL2, POLR1D, POTEM, PPP1CC, PPP1R14BP5, PPP1R2B, PPP1R8, PRDX4P1, PRKACG, PRKCI, PRKDC, PTPN11, QSER1,
R3HDM1, RAB6C, RACGAP1, RAD21, RAD23B, RANBP2, RANBP9, RFC3, RGP1, RMDN3, RPL31P9, RPL5P2, RPRD1A, RPS27AP2, RPS7, RPSAP67, RRAS2, RRM2P2, SCAF8, SCG3, SCN3B, SCYL2, SERBP1, SH3GL2, SLC1A5,
SLC7A1, SMARCC1, SMC2, SNRNP48, SQLE, SRSF1, SSRP1, ST6GAL2, STK39, STOX1, STRBP, STT3B, SULT1D1P, SUZ12, SYNCRIP, SYNGR3, TAFA1, TBC1D23, TCEA1, TCERG1, TCF20, TCP1, TEX26, TFDP1, TGFBR3L,
TMPO, TNPO1, TOMM20, TOMM70, TOP1, TP53TG3, TP53TG3B, TP53TG3C, TPX2, TRPC1, TUBB, TUBB4BP2, UBA2, UBE2K, UBE2NL, UBE2WP1, UBP1, UBR5, URI1, USE1, USP14, VPS39, VSTM2B, WASF1, WDR12,
WDR36, WDR37, XPO1, XPO4, XPO7, XPOT, YBX1, YES1, YOD1, YWHAE, ZC2HC1A, ZCCHC3, ZDHHC20, ZDHHC21, ZFP91, ZFYVE9, ZMYM4, ZMYND11, ZNF24, ZNF267, ZNF337, ZNF48, ZNF560, ZNF705CP, ZRANB2
